Organism: Homo sapiens
Source: Harmonizome dataset CCLE Cell Line Gene Mutation Profiles
Set type: cell line
Association: gene-cell line associations by mutation of gene in cell line
Measurement: gene mutation by hybrid capture sequencing

Genes (98):
RPS6KA5 CUBN ADGRG4 TOX TLR3 SRPK2 NACA RRM2 ABCC4 TENM1 TMEM123 CDH1 PAX3 KMT2C FLT4 ADAM32 CASTOR3P EDN1 KLK7 PDGFRA ATM ALS2 AKAP9 FBXW7 KAT6B
MAST2 EPHB2 HDLBP SS18L1 CEP43 FBLN5 RECQL4 VEGFC TRIP13 MAP2K3 NPM1 ETV1 MCF2 PGR PDE4DIP TP53 NLRP10 NFIA TTBK2 ADAM28 ILK NPR1 FLI1 MSH6 GUCY2C
MAP3K14 PIK3C2A CLTCL1 TACC3 ARHGEF10 SETDB1 PRKDC MECOM TTN NUP153 NCAM1 HIF1A EIF4A1 HDAC2 TLN1 EPHA6 MAP3K4 LCP1 ITGB1 TRPM7 AAK1 EPHA3 LATS2 SLK ADK
SSX1 PTPRD MAF MAML3 CXCL12 CYP17A1 INPP4B GPR137 MYLK ATP10A DACH1 BIRC6 TEC NEK10 PINK1 FGFR1 EPHA7 NR1H2 RBPJ FLCN CDK18 AKAP12 CACNB2

Gene list: KMS26
cell line derived from haematopoietic_and_lymphoid_tissue (Cancer Cell Line Encyclopedia)
